Organism: Homo sapiens
Source: miEAA, miRTarBase mature

microRNAs (2):
hsa-miR-29b-3p, hsa-miR-320a-3p

microRNA set: AQP4
